Organism: Homo sapiens
Source: Probes & Drugs

Targets (9):
- CDK7 (cyclin dependent kinase 7): biochemical pActivity 6.37
- CDK8 (cyclin dependent kinase 8): biochemical pActivity 7.29
- CCNC (cyclin C): biochemical pActivity 7.29
- CCNH (cyclin H): biochemical pActivity 6.37
- CCNT1 (cyclin T1): biochemical pActivity 6.15
- CDK9 (cyclin dependent kinase 9): biochemical pActivity 6.15
- MNAT1 (MNAT1 component of CDK activating kinase): biochemical pActivity 6.37
- CDK6 (cyclin dependent kinase 6): biochemical pActivity 6.23
- CCND1 (cyclin D1): biochemical pActivity 6.23

Compound: CDK8-IN-13
